Disease: Stevens-Johnson syndrome
Species: Xenopus tropicalis
Database: Alliance of Genome Resources disease annotations
Description: A skin disease that is characterized by ulceration of less than 10 percent of the surface area of the body. The disease is often precipitated by the use of medications, such as antibiotics or antiepileptics, or onset of infection.
Identifier: DOID:0050426
Synonyms: drug-induced Stevens-Johnson syndrome; Lyell's Syndrome; Lyell's Syndromes; Lyell Syndrome; Mycoplasma Induced Stevens Johnson Syndrome; Nonstaphylococcal Scalded Skin Syndrome
Parent terms: is a erythema multiforme; is a syndrome; is a Drug Eruptions; is a stomatitis
Evidence codes: IEA electronic annotation

Associated genes (35):
- mhc1-uba13.3 (major histocompatibility complex, class 1, UB alpha chain, subfamily 13, member 3): implicated via orthology, IEA based on HLA-A (Hsa)
- mhc1-uba1.2 (major histocompatibility complex, class 1, UB alpha chain, subfamily 1, member 2): implicated via orthology, IEA based on HLA-A (Hsa)
- mr1l (major histocompatibility complex, class I-related like): implicated via orthology, IEA based on HLA-A (Hsa)
- mhc1-uda (major histocompatibility complex, class 1, UD alpha chain): implicated via orthology, IEA based on HLA-A (Hsa)
- mhc1-uba13.5 (major histocompatibility complex, class 1, UB alpha chain, subfamily 13, member 5): implicated via orthology, IEA based on HLA-A (Hsa)
- mhc1-uba13 (major histocompatibility complex, class 1, UB alpha chain, subfamily 13, member 1): implicated via orthology, IEA based on HLA-A (Hsa)
- mhc1-uba13.4 (major histocompatibility complex, class 1, UB alpha chain, subfamily 13, member 4): implicated via orthology, IEA based on HLA-A (Hsa)
- mhc1-uba16.4 (major histocompatibility complex, class 1, UB alpha chain, subfamily 16, member 4): implicated via orthology, IEA based on HLA-A (Hsa)
- mhc1-uba5 (major histocompatibility complex, class 1, UB alpha chain, subfamily 5): implicated via orthology, IEA based on HLA-A (Hsa)
- gstm1 (glutathione S-transferase mu 1): implicated via orthology, IEA based on GSTM1 (Hsa)
- mhc1-uaa (major histocompatibility complex, class I, UA alpha chain): implicated via orthology, IEA based on HLA-B (Hsa); IEA based on HLA-A (Hsa), HLA-B (Hsa)
- mhc1-uba7.6 (major histocompatibility complex, class 1, UB alpha chain, subfamily 7, member 6): implicated via orthology, IEA based on HLA-A (Hsa)
- azgp1 (provisional) (alpha-2-glycoprotein 1, zinc-binding (provisional)): implicated via orthology, IEA based on HLA-A (Hsa)
- mhc1-uba16 (major histocompatibility complex, class 1, UB alpha chain, subfamily 16, member 1): implicated via orthology, IEA based on HLA-A (Hsa)
- mhc1-uba16.3 (major histocompatibility complex, class 1, UB alpha chain, subfamily 16, member 3): implicated via orthology, IEA based on HLA-A (Hsa)
- mhc1-uba2 (major histocompatibility complex, class 1, UB alpha chain, subfamily 2, member 1): implicated via orthology, IEA based on HLA-A (Hsa)
- mhc1-uba7.4 (major histocompatibility complex, class 1, UB alpha chain, subfamily 7, member 4): implicated via orthology, IEA based on HLA-A (Hsa)
- mhc1-uba14 (major histocompatibility complex, class 1, UB alpha chain, subfamily 14): implicated via orthology, IEA based on HLA-A (Hsa)
- mhc2-dab (major histocompatibility complex, class II, DA beta): implicated via orthology, IEA based on HLA-DQB1 (Hsa)
- mhc1-uba6 (major histocompatibility complex, class 1, UB alpha chain, subfamily 6, member 1): implicated via orthology, IEA based on HLA-A (Hsa)
- mhc1-uba7.5 (major histocompatibility complex, class 1, UB alpha chain, subfamily 7, member 5): implicated via orthology, IEA based on HLA-A (Hsa)
- mhc1-uba13.2 (major histocompatibility complex, class 1, UB alpha chain, subfamily 13, member 2): implicated via orthology, IEA based on HLA-A (Hsa)
- mhc1-uba4 (major histocompatibility complex, class 1, UB alpha chain, subfamily 4): implicated via orthology, IEA based on HLA-A (Hsa)
- LOC100490728 (major histocompatibility complex class I-related gene protein-like): implicated via orthology, IEA based on HLA-A (Hsa)
- mhc1-uba7.2 (major histocompatibility complex, class 1, UB alpha chain, subfamily 7, member 2): implicated via orthology, IEA based on HLA-A (Hsa)
- mhc1-uba7.3 (major histocompatibility complex, class 1, UB alpha chain, subfamily 7, member 3): implicated via orthology, IEA based on HLA-A (Hsa)
- nfkbiz (NFKB inhibitor zeta): implicated via orthology, IEA based on Nfkbiz (Mmu)
- mhc1-uba12 (major histocompatibility complex, class 1, UB alpha chain, subfamily 12): implicated via orthology, IEA based on HLA-A (Hsa)
- LOC101734387 (major histocompatibility complex class I-related gene protein-like): implicated via orthology, IEA based on HLA-A (Hsa)
- mhc1-uba16.2 (major histocompatibility complex, class 1, UB alpha chain, subfamily 16 member 2): implicated via orthology, IEA based on HLA-A (Hsa)
- mhc1-uba2.2 (major histocompatibility complex, class 1, UB alpha chain, subfamily 2, member 2): implicated via orthology, IEA based on HLA-A (Hsa)
- clu (clusterin): marker via orthology, IEA based on CLU (Hsa)
- mhc1-uba15 (major histocompatibility complex, class 1, UB alpha chain, subfamily 15): implicated via orthology, IEA based on HLA-A (Hsa)
- mhc1-uca (major histocompatibility complex, class 1, UC alpha chain): implicated via orthology, IEA based on HLA-B (Hsa); IEA based on HLA-A (Hsa), HLA-B (Hsa)
- tnf (tumor necrosis factor): marker via orthology, IEA based on TNF (Hsa)
